hereditary spastic paraplegia 46
Xenopus tropicalis, Alliance of Genome Resources disease annotations

A hereditary spastic paraplegia that has material basis in mutation in the GBA2 gene on chromosome 9p.

Identifier: DOID:0110798
Synonyms: autosomal recessive spastic paraplegia 46; autosomal recessive spastic paraplegia type 46; GBA2-RELATED CONDITION; SPG46
Parent terms: is a autosomal recessive disease; is a hereditary spastic paraplegia
Evidence codes: IEA electronic annotation

Associated genes (1):
- gba2 (glucosidase, beta (bile acid) 2): implicated via orthology, IEA based on GBA2 (Hsa)
